# HMGA1 (high mobility group AT-hook 1)

Organism: Homo sapiens
Source: ChEA3, GTEx co-expression library
Content: the 300 genes whose expression follows the factor's most closely across GTEx samples

Co-expressed genes (300):
LMNB2, MELK, CKAP2L, CCNB1, SKA3, NEIL3, ECT2, TPX2, ASPM, KIF11, KIF4A, POLE2, PRC1, EXO1, CENPF, BIRC5, RNASEH2A, ERCC6L, UBE2C, KIF18B, NDC1, KIF20B, DEPDC1, CKAP2, CENPA,
CEP55, FOXM1, ARHGAP11A, MCM4, KIFC1, WDHD1, CENPK, KIF14, NCAPG, SHCBP1, CHEK1, CDC6, PRR11, EIF5A, CENPE, GTSE1, NCAPG2, KIF20A, SPC25, CDK1, TFDP1, SKA1, HJURP, RACGAP1, PCLAF,
STIL, MAD2L1, CCNF, KIF23, DLGAP5, NDC80, SMC4, CDC20, RMI2, PIMREG, TK1, SGO1, CDT1, CENPI, POLQ, CCNA2, GINS4, CDCA4, RAD51AP1, HMMR, CLSPN, CDCA8, GARS1, FANCB, XRCC2,
NPM3, GINS2, RPL22L1, MKI67, SMC2, IGF2BP3, ZWINT, CIP2A, DTYMK, CHAF1A, E2F7, TUBA1C, PAICS, MCM10, SPC24, TYMS, NRAS, NUSAP1, NCAPD2, PLK1, PCNA, HMGA2, ESCO2, RRM1, CENPM,
CSTF2, IQGAP3, MND1, PRKDC, BORA, INCENP, TEDC2, DDIAS, POP1, LEO1, DKC1, RAN, TOP2A, BRIP1, PA2G4, KIF18A, NUP37, RRM2, UBE2T, RUVBL1, SNRPD1, ANXA2, RHNO1, EZH2, EME1,
MTFR2, FEN1, ZNF695, AURKA, LINC01775, RARS1, RAD51, ORC1, TICRR, CENPH, SPDL1, ALYREF, GAR1, ZNF724, TCF19, MIS18A, CENPL, FBXO5, NIP7, SNHG3, PLK4, CENPW, GTF2H3, DCUN1D5, DTL,
UCK2, NCAPH, BUB1B, BUB3, PRIM1, ORC6, WDR76, MMS22L, HASPIN, TTK, BRCA2, HELLS, CDCA7, RCC1, MCM2, PSME3, SNRPF, TIPIN, ASCC3, RFWD3, DEPDC1B, RUMY2, MCM6, CDK7, SCARNA22,
BOLA2, CKS2, GART, DCAF13, SNORD17, SF3B3, MASTL, AURKB, SLC7A1, GINS1, RANBP1, AMMECR1, FANCI, DEPDC1-AS1, CCT5, LINC02454, H2AZ1, RUMY4, MEAK7, STEAP1B, ZBED4, LINC01204, KPNB1, DIAPH3, PPIH,
SERBP1, PLIN3, CDCA5, ABCE1, CRYBG1, ARF6, TOMM22, DARS2, NUF2, TONSL, GLRX3, BUB1, PALB2, LINC01572, RCC2, HOXA1, SNORA73B, SLC35F2, KCTD5, FIGNL1, TAF1B, CCDC137, WDR4, RAD54L, C5orf34,
BMAL2, POLH, TRIP13, NIPA2, PPAT, CDC45, ARHGAP11B, ZNF492, YARS2, FAM111B, NCBP1, TROAP, ANAPC1, BRCA1, NUP50, TIMELESS, TRAIP, SNRPB, CAPZA1, PRPF4, RPL13AP20, POMK, ETV4, RPSAP52, MAPK6,
PIF1, HS3ST3A1, HEATR1, NAA15, IFNE, RFC3, PES1, RUMY1, NUP205, NPM1, PTTG1, DCTN5, PGAM1, H2AX, CCNB2, DENR, TNPO1-DT, HDGF, C1QBP, HPDL, CKS1B, RFC4, ALG10, TOPBP1, ENO1,
NME1, SLX4IP, TUBB, RAD18, ZNF215, LINC00707, GNAS-AS1, ZNF367, RRP1, MYOSLID, PDCD11, LDHA, KIF15, C4orf46, DNMT1, CCDC138, THOC3, SNRPE, OXSR1, POC1A, GSTCD, MRTO4, ZNF726, OIP5, GNPNAT1
